GO term: diacylglycerol biosynthetic process
Species: Gallus gallus
Database: Gene Ontology annotations
Description: The chemical reactions and pathways resulting in the formation of diacylglycerol, a glyceride in which any two of the R groups (positions not specified) are acyl groups while the remaining R group can be either H or an alkyl group.
Identifier: GO:0006651
Synonyms: diacylglycerol anabolism; diacylglycerol biosynthesis; diacylglycerol formation; diacylglycerol synthesis; diglyceride biosynthesis
Parent terms: is a diacylglycerol metabolic process; is a acylglycerol biosynthetic process
Aspect: biological process
Evidence codes: IBA biological aspect of ancestor; IEA electronic annotation

Genes annotated directly (3):
- MOGAT1 (monoacylglycerol O-acyltransferase 1): involved in, IBA
- PLCE1 (phospholipase C epsilon 1): involved in, IEA
- DGAT2 (diacylglycerol O-acyltransferase 2): involved in, IEA
